Set: TG(20:1(11Z)/18:1(11Z)/18:3(9Z,12Z,15Z))
Species: Homo sapiens
Database: Harmonizome dataset HMDB Metabolites of Enzymes
Link: http://www.hmdb.ca/metabolites/HMDB50483
Set type: metabolite
Association: protein-metabolite associations by manual literature curation
Measurement: association by literature curation

Genes (34):
DGAT2, PLB1, LPL, MOGAT2, MOGAT3, P4HB, LIPF, CPT2, LIPA, PNLIPRP1, CD36, PNLIP, APOC3, APOB, CEL, PNPLA4, CPT1B, APOA1, CES1, MTTP, LIPC, PNPLA3, MGLL, APOA4, MOGAT1,
LIPE, SLC27A1, CPT1A, APOE, CETP, APOA5, LIPG, PNLIPRP2, DGAT1
